# ZBTB10 (zinc finger and BTB domain containing 10)

Organism: Homo sapiens
Source: ChEA3 tissue library, heart
Content: genes co-expressed with the factor in samples of this tissue

Co-expressed genes (300):
FAM135A, PTBP2, RSBN1, SP4, MRPL42, ZFP14, ZNF678, PDS5B, CSRNP3, N4BP2, ZNF254, ZNF451, SMAD5, PANK3, LIFR, ZFYVE16, SYDE2, PTAR1, KLF12, ZNF644, RLF, TBL1XR1, CEP192, DENND4C, ANGEL2,
ATAD2B, SLF1, ICE2, ETNK1, MKLN1, MIB1, ZNF138, IKZF2, ARL5B, GPATCH2, TUT4, MLH3, LTN1, TASOR, TMEM106B, SNX13, ARHGAP5, CCNT2, SMAD2, CENPC, MAPK8, BDP1, SPATA6, MPHOSPH9, ZBTB44,
MYO9A, ZDHHC15, CEP70, ZNF107, CDKAL1, CEP44, ZNF776, CEP162, KRABD5, CEP43, CEP350, ZNF426, HFM1, LRP6, RFX3, TBC1D32, SWT1, MAP3K2, XRCC2, MAGI3, BMPR1A, BARD1, PAN3, ZNF250, HACE1,
DZIP3, SPATA7, ZNF141, CASD1, ZNF518B, VPS54, ATM, GPBP1, THUMPD1, YOD1, ZNF480, PHIP, MIER3, KIAA1586, ZMYM1, ZNF594, ZNF431, RICTOR, ZNF606, SPICE1, RBM27, RANBP2, ATF7IP, INTS2, RAPGEF2,
NAA16, SETX, ESCO1, ZDHHC17, PCM1, RAPGEF6, UBN2, BLTP1, TBC1D31, STAG1, RANBP17, ARHGAP12, RBM26, BIRC6, U2SURP, TRPM7, ELF2, C9orf72, AGO3, TOP2B, LIN54, ZFX, QKI, PPP1R9A, SENP7,
CEP290, BTBD8, FEM1B, MIS18BP1, LCORL, KLHL23, CNTLN, CRPPA, CNKSR3, ARID2, MTPAP, PIBF1, ZNF12, FAM111B, USP45, JMJD1C, LNPEP, PYGO1, AEBP2, LIN7C, ATL2, RP11-1264N5.1, SEPTIN14, ANKRD26, DYRK1A,
TRAPPC8, NBAS, ZFP82, AASDH, SLC60A2, NUFIP2, ERCC6L2, RNF138, MYNN, FANCL, PCDH9, ZNF90P1, MORC3, CNTRL, BRWD1, ZNF780A, MAN1A2, ZNF772, LMBR1, DPH6, N4BP2L2, ZNF268, ZNF850, FAM76B, STOX2,
PHC3, ZNF681, UBXN7, KLHL15, RBAK, IREB2, PLAG1, LEMD3, DPY19L1P1, CXADR, CCDC169, TIA1, LPP, PTPRG, MSL2, CCDC88A, FZD3, FNIP1, ZNF726, DDX6, GPSM2, NUP58, DYNC2H1, GDAP2, SF3B1,
USP1, PIK3CA, SCAF11, ERBB4, ZBTB8A, LIN7A, ARFGEF1, WDFY3, IL1RAPL1, BCLAF1, CRYBG3, ZNF551, ZNF680, PMS1, THOC1, PGBD2, GPALPP1, RTTN, ANKRD36, ZNF33A, KBTBD7, MED17, UBR1, SIKE1, ZNF704,
IFT88, ZNF543, MARCHF6, PURB, CRNKL1, MANEA, MAP4K3, TDRD3, TMEM33, TRAPPC3L, VPS50, SUMO4, DOP1A, PUS7L, HECTD1, CNOT6L, GCFC2, SERPINA10, ZNF562, ZBTB41, ZNF510, WDR35, ITCH, LNX2, PKN2,
ZNF91, EIF4B, ARHGAP15, KMT5B, AGO4, NUDT21, ELMOD2, DGKH, STYX, AKAP5, SHOC1, TMEM170B, ARL5A, FOXN2, STK3, ZNF780B, RAD51B, KIAA0825, TFAM, GPR137C, ZNF527, SLK, KIAA1143, DDHD1, TXNDC16,
EFCAB6, ATRX, ZBTB6, ZNF721, MICU3, PAPOLG, SUZ12, ZNF708, DENND1B, ZNF292, CDK6, STRN3, TBC1D5, CLHC1, EFCAB13, ZDBF2, RP11-313J2.1, RAB33B, RP11-22B10.3, ZNF43, ATE1, TRIM23, FSD1L, CEP57, SELENOI
